# tsc1

Organism: Homo sapiens
Source: Harmonizome dataset GeneRIF Biological Term Annotations
Set type: biological term
Association: gene-biological term associations from literature-supported statements describing functions of genes
Measurement: association by literature curation

tuberous sclerosis 1. This gene encodes a growth inhibitory protein thought to play a role in the stabilization of tuberin. Mutations in this gene have been associated with tuberous sclerosis. Alternative splicing results in multiple transcript variants. [provided by RefSeq, Jun 2009] (NCBI Entrez Gene Database, 7248)

Genes (9):
- MTOR (mechanistic target of rapamycin kinase)
- TSC2 (TSC complex subunit 2)
- TSC1 (TSC complex subunit 1)
- RHEB (Ras homolog, mTORC1 binding)
- LMX1B (LIM homeobox transcription factor 1 beta)
- RPS6KA1 (ribosomal protein S6 kinase A1)
- FOXO3 (forkhead box O3)
- MAP1LC3B (microtubule associated protein 1 light chain 3 beta)
- PIK3R1 (phosphoinositide-3-kinase regulatory subunit 1)
